Gene set: histone deacetylation (GO:0016575)
Species: Saccharomyces cerevisiae
Database: YeastEnrichr library GO Biological Process 2018
Set type: genes annotated to a Gene Ontology biological process

Genes (21):
- CPR1 (peptidylprolyl isomerase CPR1)
- DEP1 (Rpd3L histone deacetylase complex subunit DEP1)
- EAF3 (Eaf3p)
- HDA1 (histone deacetylase HDA1)
- HDA2 (Hda2p)
- HDA3 (Hda3p)
- HOS1 (histone deacetylase)
- HOS2 (histone deacetylase HOS2)
- HOS3 (histone deacetylase)
- HOS4 (Hos4p)
- HST1 (histone deacetylase HST1)
- HST3 (NAD-dependent histone deacetylase HST3)
- HST4 (NAD-dependent histone deacetylase HST4)
- RCO1 (Rco1p)
- RPD3 (histone deacetylase RPD3)
- SDS3 (Sds3p)
- SET2 (histone methyltransferase SET2)
- SET3 (histone-binding protein SET3)
- SIF2 (Sif2p)
- SIN3 (transcriptional regulator SIN3)
- SNT1 (Snt1p)
